specification of pronephric distal tubule identity
Danio rerio, ZFIN single-gene phenotypes, by affected structure or process

The process in which the distal tubule of the pronephric nephron acquires its identity.

Identifier: GO:0039010
Parent terms: is a specification of pronephric tubule identity; is a specification of distal tubule identity; is a proximal/distal pattern formation involved in pronephric nephron development; part of pronephric distal tubule morphogenesis
Aspect: biological process

Genes whose perturbation gives this phenotype (1):
- efhc2 (EF-hand domain containing 2): (process quality) WT + MO1-efhc2 ZDB-PUB-181024-6
